# peroxidase

Organism: Homo sapiens
Source: Harmonizome dataset GAD Gene-Disease Associations
Set type: disease
Association: gene-disease associations curated from genetic association studies
Measurement: genetic association by data aggregation from genome-wide association and other genetic association studies

Genes (7):
MSRB3 BFSP1 PDE4D CHST9 SEMA5A ARHGAP26 TRPC6
